Organism: Homo sapiens
Source: MSigDB 2026.2.Hs, GO biological process

Members (37):
- SLC44A3 (solute carrier family 44 member 3)
- RXRA (retinoid X receptor alpha)
- SLCO1B3 (solute carrier organic anion transporter family member 1B3)
- SLC27A5 (solute carrier family 27 member 5)
- ATP8B1 (ATPase phospholipid transporting 8B1)
- SLC10A1 (solute carrier family 10 member 1)
- SLC10A5 (solute carrier family 10 member 5)
- NCOA1 (nuclear receptor coactivator 1)
- SLCO1C1 (solute carrier organic anion transporter family member 1C1)
- SLC10A3 (solute carrier family 10 member 3)
- SLC10A6 (solute carrier family 10 member 6)
- SLC10A4 (solute carrier family 10 member 4)
- SLCO1B3-SLCO1B7 (SLCO1B3-SLCO1B7 readthrough)
- SLC44A4 (solute carrier family 44 member 4)
- SLC10A2 (solute carrier family 10 member 2)
- SLC44A2 (solute carrier family 44 member 2 (CTL2 blood group))
- SLC51B (SLC51 subunit beta)
- AKR1C4 (aldo-keto reductase family 1 member C4)
- SLC44A1 (solute carrier family 44 member 1)
- ABCC4 (ATP binding cassette subfamily C member 4 (PEL blood group))
- AKR1C1 (aldo-keto reductase family 1 member C1)
- SLC44A5 (solute carrier family 44 member 5)
- MIP (major intrinsic protein of lens fiber)
- ABCC11 (ATP binding cassette subfamily C member 11)
- SLC51A (solute carrier family 51 member A)
- SLC5A7 (solute carrier family 5 member 7)
- ABCC2 (ATP binding cassette subfamily C member 2)
- ABCB11 (ATP binding cassette subfamily B member 11)
- NCOA2 (nuclear receptor coactivator 2)
- CEACAM1 (CEA cell adhesion molecule 1)
- SLCO1A2 (solute carrier organic anion transporter family member 1A2)
- SLCO1B7 (solute carrier organic anion transporter family member 1B7 (putative))
- ABCC3 (ATP binding cassette subfamily C member 3)
- SLCO1B1 (solute carrier organic anion transporter family member 1B1)
- STARD5 (StAR related lipid transfer domain containing 5)
- NR1H4 (nuclear receptor subfamily 1 group H member 4)
- ABCD3 (ATP binding cassette subfamily D member 3)

Gene set: GOBP_BILE_ACID_AND_BILE_SALT_TRANSPORT
bile acid and bile salt transport
Exact source: GO:0015721
